UTP biosynthetic process
Gallus gallus, Gene Ontology annotations

The chemical reactions and pathways resulting in the formation of UTP, uridine (5'-)triphosphate.

Identifier: GO:0006228
Synonyms: UTP anabolism; UTP biosynthesis; UTP formation; UTP synthesis
Parent terms: is a nucleoside triphosphate biosynthetic process; is a pyrimidine ribonucleoside triphosphate biosynthetic process; is a pyrimidine ribonucleotide biosynthetic process; is a UTP metabolic process
Aspect: biological process
Evidence codes: IEA electronic annotation

Genes annotated directly: involved in, IEA (7):
NME1, NME2, NME3, NME5, NME6, NME7, NME8
